Factor: KLF3 (KLF transcription factor 3)
Species: Homo sapiens
Database: GTRD 20.06
Method: at least one ChIP-seq meta-cluster of the factor in the promoter, -1000 to +100 bp from the transcription start site

Bound genes (2825):
AAK1, AAMP, AARS2, AASS, ABCA15P, ABCB7, ABCC10, ABCC4, ABCD4, ABCF2, ABHD12, ABHD14A-ACY1, ABHD14B, ABHD15, ABI2, ABI3, ABLIM3, AC004241.4, AC004870.4, AC005261.2, AC005332.4, AC005379.1, AC005696.1, AC005832.1, AC005863.1,
AC005921.2, AC005944.1, AC007881.3, AC008406.3, AC008543.4, AC008572.1, AC009097.4, AC009495.3, AC009509.2, AC009812.1, AC009961.1, AC010641.1, AC011498.1, AC012157.2, AC013356.2, AC015727.1, AC018511.1, AC018558.2, AC020703.1, AC020891.1, AC020897.1, AC021016.3, AC021785.1, AC022098.2, AC022166.2,
AC022509.4, AC022537.1, AC023389.1, AC025437.5, AC025766.1, AC027117.1, AC027644.3, AC034102.3, AC068205.1, AC068473.5, AC068724.1, AC068790.4, AC069148.1, AC073333.1, AC073508.3, AC073525.1, AC079305.1, AC080013.3, AC083843.2, AC084211.1, AC087289.4, AC090181.2, AC090213.1, AC090358.1, AC090503.2,
AC090527.3, AC091271.1, AC091820.2, AC092068.1, AC092295.1, AC092720.1, AC092802.3, AC092941.2, AC093503.1, AC093904.1, AC098934.4, AC103591.3, AC103702.1, AC103952.1, AC104662.2, AC113398.2, AC114956.1, AC117394.2, AC124067.1, AC124067.2, AC124067.4, AC125494.2, AC127002.2, AC128687.2, AC133550.3,
AC135178.4, AC145285.3, AC245014.3, ACAA2, ACACA, ACADVL, ACAN, ACAT1, ACAT2, ACBD5, ACOT13, ACOX1, ACP6, ACTR3B, ACTRT3, ACVR1, ACYP1, ADAM22, ADAMTS17, ADAMTS6, ADAMTSL1, ADAMTSL5, ADAT2, ADD3, ADGRA2,
ADGRF3, ADGRL1, ADM, ADPRS, ADRA1A, ADSS1, AFAP1L2, AFF1, AFG1L, AGK, AGK-DT, AGPAT3, AHCYL2, AHRR, AIFM2, AKAP2, AKT2, AL031665.2, AL033528.2, AL034347.1, AL034428.1, AL049840.4, AL050403.2, AL109614.1, AL118558.3,
AL121759.2, AL121790.2, AL121820.2, AL132712.1, AL133551.1, AL137802.2, AL137856.1, AL157400.3, AL157884.2, AL160291.1, AL161937.1, AL162171.1, AL353708.3, AL354956.1, AL356277.2, AL356289.1, AL359258.2, AL360012.1, AL391262.1, AL451042.1, AL589765.7, AL592402.1, AL592431.1, AL627171.1, AL645608.1,
AL691403.2, AL731577.2, ALDH1A2, ALDH1L2, ALDH3A2, ALDH3B1, ALDOA, ALG1, ALG10, ALG5, ALKBH3, AMN, AMOTL1, AMPD3, ANAPC15, ANAPC5, ANG, ANGEL1, ANKHD1, ANKHD1-DT, ANKHD1-EIF4EBP3, ANKRA2, ANKRD10, ANKRD12, ANKRD13A,
ANKRD20A5P, ANKRD24, ANKRD40, ANKRD54, ANKS1B, ANO6, ANP32E, ANXA2, ANXA4, AOC2, AOPEP, AP000769.2, AP000781.1, AP001160.2, AP001178.1, AP003174.1, AP005329.3, AP005432.1, AP2A1, AP2M1, AP3S1, AP3S2, AP4M1, AP5M1, APEX1,
APEX2, APH1B, APIP, APOLD1, APOM, APRG1, AQR, ARF4, ARFGAP2, ARFGAP3, ARFIP1, ARHGAP1, ARHGAP12, ARHGAP15, ARHGAP21, ARHGAP32, ARHGAP44, ARHGAP9, ARHGEF1, ARHGEF11, ARHGEF12, ARHGEF39, ARID5B, ARIH1, ARL14EP,
ARL2BP, ARL5B, ARL6IP4, ARMCX1, ARPP19, ARRDC1, ARSK, ASAP1, ASB13, ASB16-AS1, ASB2, ASCC1, ASTE1, ASXL1, ATAD2, ATAD3B, ATF3, ATF4, ATF6, ATF6-DT, ATG101, ATG12, ATG16L1, ATG4B, ATG4C,
ATG4D, ATOH8, ATP11A, ATP13A4, ATP5F1D, ATP5MC2, ATP5MC3, ATP5MFP7, ATP5MJ, ATP5PF, ATP5PO, ATP6V1D, ATP6V1G2, ATP6V1G2-DDX39B, ATP8B1, ATXN10, ATXN2, ATXN2L, ATXN7L3B, AUP1, AXIN2, B3GNT3, B3GNT7, B4GALT4, B4GALT7,
B9D1, BAG6, BANP, BATF, BAZ1B, BBS12, BCAR3, BCAS3, BCCIP, BCL2L14, BCL6, BCL9L, BDP1, BEND5, BFAR, BHLHE22-AS1, BHLHE40, BICC1, BICD2, BIVM, BLCAP, BLOC1S5, BLOC1S5-TXNDC5, BLOC1S6, BMF,
BMI1, BMPER, BMS1, BOD1, BOLA1, BPHL, BPIFB2, BPNT1, BRD2, BRD3OS, BRD8, BRPF1, BRWD1, BTBD16, BTF3, BTF3L4, BTN2A3P, BUD31, BYSL, BZW1, C10orf53, C11orf68, C11orf71, C11orf98, C12orf57,
C12orf76, C15orf40, C15orf62, C17orf75, C19orf48P, C1orf105, C1orf174, C1orf226, C1QA, C2, C22orf42, C2CD5, C2orf76, C2orf92, C3orf38, C3orf52, C4BPB, C4orf36, C5orf34, C6orf141, C6orf89, C8orf34, C9orf40, C9orf43, CABLES1,
CACNA1A, CACNA2D4, CACTIN, CALM1, CALM2, CALM3, CALR, CAMK2D, CANX, CAP1, CAPN8, CAPZA1, CAPZA2, CARD14, CARHSP1, CARHSP1-DT, CASC3, CASKIN2, CASP10, CASP8, CASTOR3P, CASZ1, CAV1, CBLL1, CBR4,
CBX3, CBX8, CCBE1, CCDC126, CCDC146, CCDC159, CCDC171, CCDC177, CCDC184, CCDC192, CCDC24, CCDC25, CCDC28B, CCDC34, CCDC51, CCDC59, CCDC61, CCDC68, CCDC77, CCDC85C, CCDC88A, CCDC90B, CCDC92B, CCDC97, CCDC9B,
CCNC, CCNDBP1, CCNE2, CCNI, CCT6B, CCT8, CCZ1P1, CD1C, CD274, CD46, CD55, CD9, CDC23, CDC37L1, CDC37L1-DT, CDC40, CDCA3, CDCA5, CDCA7L, CDH2, CDK11A, CDK12, CDKL1, CDKL3, CDKL5,
CDKN1B, CDKN2C, CDKN2D, CDO1, CEBPB-AS1, CELF2, CELSR3, CENPH, CENPK, CENPL, CENPN, CENPO, CENPP, CENPQ, CENPT, CENPU, CEP128, CEP152, CEP170, CEP170B, CEP192, CEP95, CERS3, CERT1, CFAP36,
CFAP77, CFAP96, CFL1, CFLAR, CGGBP1, CGN, CHAC1, CHCHD1, CHCHD2, CHCHD3, CHD3, CHD7, CHD8, CHEK1, CHMP3, CHMP4A, CHMP4B, CHMP4C, CHMP7, CHN1, CHODL, CHRNA9, CIAO2A, CIAO3, CIBAR1,
CIBAR1-DT, CITED2, CKB, CLASP1, CLCN6, CLDN12, CLDN4, CLIC1, CLIP4, CLN3, CLNS1A, CLPB, CLTC, CLUH, CMC2, CMIP, CNDP2, CNGA4, CNNM2, CNOT10, CNOT12, CNOT8, CNP, CNTN2, CNTNAP2,
COA1, COA6, COA6-AS1, COASY, COCH, COG8, COL16A1, COL17A1, COL2A1, COL4A5, COL4A6, COL9A3, COMMD2, COMMD9, COMTD1, COPS7A, COPS7B, COQ4, CORO2A, COX10, COX10-DT, COX16, CPAP, CPN2, CPNE7,
CPOX, CPSF4, CRACDL, CRBN, CREB1, CREB3, CREBL2, CRPPA-AS1, CRYBG3, CRYGEP, CRYM, CRYZ, CS, CSKMT, CSNK1G1, CST2, CSTB, CSTPP1, CT47C1, CT62, CTC1, CTDNEP1, CTDP1, CTDP1-DT, CTDSP1,
CTDSPL2, CTH, CTNNB1, CTNNBIP1, CTNND1, CTSA, CTSB, CTSD, CUL4A, CUL9, CWC22, CWF19L1, CWF19L2, CYB561A3, CYB561D2, CYB5R2, CYFIP2, CYP2E1, CYP2R1, CYP4F36P, CYP4X1, DACT3-AS1, DARS2, DAXX, DBI,
DBP, DCAF1, DCAF5, DCAF8-DT, DCAKD, DCUN1D1, DCUN1D4, DCUN1D5, DDIT4, DDX18, DDX23, DDX39B, DDX39B-AS1, DDX43, DDX46, DDX5, DDX54, DDX60L, DELEC1, DENND4B, DENND5B, DEPDC1B, DGKA, DHRS13, DHTKD1,
DHX33, DHX38, DIP2A, DIP2C, DIPK1B, DIPK2A, DIRAS1, DKKL1, DLC1, DLEU2, DLG2, DLG4, DLG5, DLGAP1-AS6, DLL4, DLST, DMAP1, DMD, DNAH2, DNAH8, DNAJB4, DNAJC17, DNAJC2, DNAJC28, DNAJC7,
DNAJC9-AS1, DNASE1L1, DNPEP, DNTTIP2, DPY19L4, DR1, DRAP1, DST, DSTYK, DTWD1, DTWD2, DUBR, DUS1L, DUS2, DUSP16, DYNC1I2, DYNC2I1, DYNC2I2, DYRK2, DYRK4, E2F1, E2F6, EARS2, EBAG9, ECE1,
ECM2, ECT2, EEF1A1, EEF1A1P23, EEF1DP5, EFCAB14, EFCAB3, EFCAB5, EFCAB7, EFEMP2, EFHC1, EFR3A, EGLN2, EHBP1, EHHADH-AS1, EHMT2, EIF1, EIF1AX, EIF2D, EIF2S1, EIF3E, EIF3F, EIF4E2, EIF5B, ELAC2,
ELAPOR2, ELAVL1, ELF1, ELL, ELMOD3, ELOVL2, ELOVL2-AS1, ELP2, ELP3, ELP5, ELSPBP1, EMC2, EMC3, EMC6, EMC7, EME1, EME2, EMG1, EMG1-1, EMP1, EMX2, EMX2OS, ENC1, ENDOV, ENSG00000105793,
ENSG00000115239, ENSG00000124224, ENSG00000139323, ENSG00000140650, ENSG00000149557, ENSG00000164393, ENSG00000166272, ENSG00000170919, ENSG00000176912, ENSG00000180385, ENSG00000181135, ENSG00000184220, ENSG00000186184, ENSG00000186854, ENSG00000188280, ENSG00000196605, ENSG00000203321, ENSG00000205622, ENSG00000205794, ENSG00000214439, ENSG00000214900, ENSG00000215146, ENSG00000215369, ENSG00000217801, ENSG00000218347,
ENSG00000223635, ENSG00000223745, ENSG00000224407, ENSG00000224467, ENSG00000224505, ENSG00000224786, ENSG00000225880, ENSG00000226133, ENSG00000226435, ENSG00000226580, ENSG00000226723, ENSG00000226989, ENSG00000227036, ENSG00000227179, ENSG00000227775, ENSG00000227779, ENSG00000228044, ENSG00000228288, ENSG00000228293, ENSG00000228350, ENSG00000228393, ENSG00000228782, ENSG00000229666, ENSG00000230444, ENSG00000230530,
ENSG00000230658, ENSG00000231113, ENSG00000231188, ENSG00000231294, ENSG00000231304, ENSG00000231409, ENSG00000231441, ENSG00000231707, ENSG00000231802, ENSG00000232104, ENSG00000232874, ENSG00000233313, ENSG00000233396, ENSG00000233547, ENSG00000233594, ENSG00000233613, ENSG00000233806, ENSG00000234784, ENSG00000234871, ENSG00000235494, ENSG00000235698, ENSG00000235790, ENSG00000236200, ENSG00000236643, ENSG00000237054,
ENSG00000237854, ENSG00000237945, ENSG00000238045, ENSG00000238059, ENSG00000238077, ENSG00000238279, ENSG00000238287, ENSG00000240875, ENSG00000242244, ENSG00000242759, ENSG00000242797, ENSG00000244879, ENSG00000245694, ENSG00000245750, ENSG00000245904, ENSG00000245958, ENSG00000246250, ENSG00000246323, ENSG00000248651, ENSG00000249069, ENSG00000249262, ENSG00000249293, ENSG00000249444, ENSG00000249572, ENSG00000249617,
ENSG00000250299, ENSG00000250441, ENSG00000250629, ENSG00000250910, ENSG00000251311, ENSG00000251396, ENSG00000251445, ENSG00000253244, ENSG00000253390, ENSG00000253445, ENSG00000253493, ENSG00000253552, ENSG00000253603, ENSG00000254670, ENSG00000254692, ENSG00000254929, ENSG00000255045, ENSG00000255234, ENSG00000255292, ENSG00000255369, ENSG00000255432, ENSG00000255439, ENSG00000255508, ENSG00000255568, ENSG00000255663,
ENSG00000255966, ENSG00000256155, ENSG00000256176, ENSG00000256206, ENSG00000256377, ENSG00000256950, ENSG00000257303, ENSG00000257433, ENSG00000257512, ENSG00000257664, ENSG00000258101, ENSG00000258689, ENSG00000258704, ENSG00000258777, ENSG00000258790, ENSG00000258968, ENSG00000259130, ENSG00000259155, ENSG00000259171, ENSG00000259251, ENSG00000259404, ENSG00000259498, ENSG00000259591, ENSG00000259595, ENSG00000259700,
ENSG00000259746, ENSG00000260170, ENSG00000260281, ENSG00000260572, ENSG00000260608, ENSG00000261423, ENSG00000261832, ENSG00000262001, ENSG00000262099, ENSG00000262352, ENSG00000263934, ENSG00000264538, ENSG00000264659, ENSG00000264920, ENSG00000265008, ENSG00000266969, ENSG00000267032, ENSG00000267174, ENSG00000267261, ENSG00000267426, ENSG00000267561, ENSG00000267581, ENSG00000267598, ENSG00000268061, ENSG00000268148,
ENSG00000268173, ENSG00000269476, ENSG00000269590, ENSG00000269800, ENSG00000269859, ENSG00000271040, ENSG00000271335, ENSG00000271538, ENSG00000271714, ENSG00000272104, ENSG00000272146, ENSG00000272192, ENSG00000272205, ENSG00000272525, ENSG00000272617, ENSG00000272662, ENSG00000272677, ENSG00000272888, ENSG00000273062, ENSG00000273269, ENSG00000273345, ENSG00000273537, ENSG00000274430, ENSG00000275198, ENSG00000275294,
ENSG00000275673, ENSG00000276535, ENSG00000276784, ENSG00000277035, ENSG00000277108, ENSG00000277444, ENSG00000277752, ENSG00000277782, ENSG00000277795, ENSG00000278020, ENSG00000278773, ENSG00000278895, ENSG00000278952, ENSG00000278963, ENSG00000278982, ENSG00000279086, ENSG00000279103, ENSG00000279126, ENSG00000279900, ENSG00000280160, ENSG00000280161, ENSG00000280186, ENSG00000280187, ENSG00000280265, ENSG00000280426,
ENSG00000280440, ENSG00000280671, ENSG00000281010, ENSG00000281311, ENSG00000281469, ENSG00000281501, ENSG00000282381, ENSG00000282682, ENSG00000283299, ENSG00000283352, ENTPD1-AS1, ENTPD4, EOLA1, EOLA1-DT, EOLA2-DT, EPAS1, EPB41L2, EPB41L4B, EPCIP-AS1, EPHA7, EPHX4, EPM2AIP1, EPN3, EPO, ERAP1,
ERBB3, ERCC1, ERF, ERGIC2, ERH, ERI1, ERICH1, ERLEC1, ERLIN2, ERLN, ERP44, ESD, ESRP1, ESS2, ETFA, ETFBKMT, EVA1A-AS, EXD3, EXO1, EXO5, EXOC2, EXOC4, EXOC5, EXOSC6, EXOSC9,
EYA1, F2R, FAAP24, FAF2, FAM110A, FAM111B, FAM131C, FAM133B, FAM13A, FAM167A, FAM174A, FAM174A-DT, FAM227A, FAM227B, FAM228B, FARP2, FARS2, FARSB, FASTKD1, FAT1, FBXL17, FBXO16, FBXO33, FBXO34, FBXO34-AS1,
FBXO6, FBXO9, FCN2, FDFT1, FEM1B, FERMT2, FGD3, FGGY, FHAD1, FHL1P1, FIZ1, FLACC1, FLJ20712, FLNA, FLT3, FMN1, FMO2, FOS, FOSB, FOXA2, FOXA3, FOXD1, FOXJ3, FOXP2, FOXP4-AS1,
FPGS, FRA10AC1, FREM2, FRG1, FRG1-DT, FRMD6, FST, FSTL3, FTO, FTSJ3, FURIN, FUS, FUZ, FXYD5, FYTTD1, FZD1, FZD3, FZD4, FZD4-DT, G3BP1, GABARAP, GABARAPL1, GABPA, GABPB1, GABRB3,
GABRR2, GADD45G, GALNT10, GALNT3, GALNTL5, GAPDH, GARNL3, GAS2, GATA6, GATA6-AS1, GATAD2B, GBA1, GCN1, GCNT3, GDAP1, GDF9, GDI2, GEMIN5, GET4, GFER, GFM2, GFRA3, GGA1, GGH, GGT1,
GIN1, GINS1, GLB1, GLI1, GLI3, GLO1, GLS2, GLT8D2, GLUD1, GLUD1P2, GLYCTK, GNAI3, GNB2, GNG12-AS1, GNG5, GNGT2, GOLGA3, GOLGA5, GOLGA8A, GOLPH3, GOLT1B, GOSR1, GOT1, GOT1-DT, GPATCH2L,
GPATCH4, GPBP1, GPC5-AS1, GPD1L, GPR19, GPR61, GPRC5A, GPRC5C, GPX8, GRAMD1B, GRID1-AS2, GRK6, GRM8, GRN, GSE1, GSPT1, GSTA4, GSTO1, GSTO2, GTF2A1, GTF2A1-AS1, GTF2B, GTF2H4, GTF2IP12, GTF3C2,
GTF3C2-AS2, GTF3C3, GTF3C5, GTPBP2, GTPBP3, GUCD1, GUSB, GUSBP1, GYS1, H1-2, H1-3, H2AC11, H2AC12, H2AX, H2BC11, H3-3B, H4C2, H4C8, HAUS2, HCFC1, HCG25, HCG27, HCP5, HDAC1, HDAC8,
HDGF, HDGFL2, HDHD2, HECW1, HECW2-AS1, HELQ, HELT, HEMK1, HEPACAM, HES1, HES4, HES6, HEXIM1, HEXIM2, HHAT, HIBCH, HIKESHI, HINT2, HM13, HMG20A, HMGB1, HMGN4, HNF4A, HNMT, HNRNPA1P27,
HNRNPA2B1, HNRNPD, HNRNPF, HNRNPKP3, HOXA-AS3, HOXA10, HOXA10-HOXA9, HOXA3, HOXA5, HOXA9, HOXB-AS3, HOXB3, HOXB4, HOXB8, HOXD11, HPS3, HPS5, HSP90AB1, HSPA9, HSPD1, HSPE1, HSPE1-MOB4, HTRA2, HUS1, IARS1,
ICA1L, IDE, IDH3B, IDH3G, IER2, IFI16, IFI44, IFNK, IFT56, IFTAP, IGF1R, IGF2BP2-AS1, IGF2BP3, IGF2R, IGFL4, IGHV3-43, IKBIP, IL17RC, IL1R1, ILF2, ILF3, ILF3-DT, ILKAP, IMP3, ING3,
INO80B, INO80B-WBP1, INPP5K, INPPL1, INSM1, INTS10, INTS14, INTS3, INVS, IPCEF1, IPPK, IRAK4, IRF9, ISCU, ISG15, ISL1, ISLR2, ISY1, ISY1-RAB43, ISYNA1, ITGAV, ITGAX, ITGB3BP, ITM2C, ITPR1,
ITPR1-DT, ITSN1, ITSN2, IVD, JAGN1, JMJD1C, JMJD4, JMJD8, JPX, JRK, JUN, JUP, KANK2, KANK4, KANSL1L, KANSL3, KATNAL2, KAZALD1, KAZN, KBTBD4, KBTBD7, KCNIP2-AS1, KCNJ11, KCTD10, KCTD3,
KCTD7, KDM1A, KDM3A, KDM4C, KDM5C, KDM7A, KDM7A-DT, KDSR, KIAA0319, KIAA0586, KIAA1191, KIAA1217, KIAA2013, KIF11, KIF14, KIF18A, KIF20A, KIF22, KIF25, KIF9, KLC2, KLF14, KLF5, KLHL18, KLHL26,
KLHL28, KLHL7, KLLN, KLRK1-AS1, KMT2A, KMT2B, KMT2D, KMT2E, KMT5B, KPTN, KRABD2, KRT13, KRT18P12, KRT19P2, KRT23, KRT8, KRTAP4-4, L3MBTL1, LAD1, LAMTOR5, LAMTOR5-AS1, LARP7, LAS1L, LDAH, LDHA,
LDLRAD4, LEF1, LEF1-AS1, LGALS9, LIAS, LIFR, LIG4, LIMA1, LIN28B, LIN28B-AS1, LIN7C, LINC00112, LINC00479, LINC00680, LINC00687, LINC00857, LINC00877, LINC01011, LINC01089, LINC01128, LINC01132, LINC01144, LINC01275, LINC01411, LINC01483,
LINC01547, LINC01559, LINC01767, LINC02009, LINC02026, LINC02044, LINC02192, LINC02205, LINC02366, LINC02411, LINC02453, LINC02511, LINC02593, LINC02614, LINC02831, LINC02901, LINC02953, LINC02983, LINC03062, LIPH, LLPH, LLPH-DT, LMAN2L, LMX1B, LMX1B-DT,
LNC-LBCS, LNPEP, LNX2, LOC100128059, LOC100130612, LOC100420122, LOC100420990, LOC100507250, LOC100652758, LOC100996437, LOC101926907, LOC102546299, LOC105369728, LOC105370532, LOC105370921, LOC105372165, LOC105372480, LOC105372558, LOC105373175, LOC105373888, LOC105377329, LOC107984643, LOC107985876, LOC124900185, LOC124900275,
LOC124900318, LOC124901619, LOC124903956, LOC124904048, LOC124904890, LOC124905065, LOC127814295, LOC389199, LOC392266, LOC646012, LONP2, LPAR5, LPCAT1, LPCAT4, LRFN4, LRIG2, LRIG2-DT, LRIG3, LRP1, LRP10, LRP6, LRRC1, LRRC14, LRRC14B, LRRC27,
LRRC28, LRRC45, LRRC49, LRRC57, LRSAM1, LSM5, LSR, LTA4H, LTV1, LUZP1, LYPD5, LYRM4, LZIC, MACIR, MADCAM1, MAF1, MAFK, MALAT1, MALRD1, MAMDC2-AS1, MAML1, MAN1C1, MAN2A1, MAN2A2, MAN2C1,
MAP3K14, MAP3K4, MAP3K5, MAPK7, MAPKAPK5, MAPKAPK5-AS1, MARCHF7, MARCOL, MARS1, MAST2, MAST4, MAT2B, MATCAP2, MBP, MBTD1, MBTPS2, MCAT, MCC, MCEE, MCM3, MCM4, MCM7, MCRIP2, MED13, MED13L,
MED19, MED20, MED22, MED25, MEF2A, MEF2C, MEF2D, MEIOC, MEIS1, MEIS2, MET, METTL15, METTL25, METTL26, METTL2B, METTL3, METTL9, MGAT1, MGAT5, MGME1, MGST3, MICA, MICAL1, MICAL3, MICU2,
MIDEAS, MIPEPP3, MIR129-1, MIR15B, MIR16-2, MIR1915, MIR1915HG, MIR194-1, MIR200CHG, MIR210, MIR210HG, MIR4482, MIR4519, MIR4521, MIR4638, MIR4650-2, MIR4659B, MIR4674, MIR4754, MIR4799, MIR5087, MIR517B, MIR5696, MIR615, MIR6815,
MIR6853, MIR7-3, MIR7-3HG, MIR762HG, MIR8066, MIRLET7IHG, MITD1, MKNK2, MKRN2, MKX, MLH1, MLLT1, MLLT3, MMP17, MMUT, MON2-AS1, MORN2, MORN4, MPDU1-AS1, MPHOSPH10, MPHOSPH10P1, MPP7, MPV17L2, MRNIP, MRNIP-DT,
MROH8, MRPL1, MRPL16, MRPL27, MRPL30, MRPL33, MRPL41, MRPL43, MRPL44, MRPL51, MRPS15, MRPS18A, MRPS18C, MRPS27, MRPS28, MRPS31, MRPS34, MRTFB, MSH6, MSRB3, MT1A, MTA2, MTARC1, MTCO3P12, MTERF4,
MTF2, MTFR1, MTHFD1, MTHFR, MTIF2, MTLN, MTMR11, MTMR9, MTND1P30, MTOR, MTRF1L, MTUS1, MTUS1-DT, MUC22, MVP, MYC, MYCBP2, MYH9, MYH9-DT, MYL12A, MYNN, MYO15B, MYO1D, MZT2B, NAA15,
NAA16, NAA38, NAE1, NAGK, NALT1, NAPRT, NAT10, NAV2-AS4, NBPF15, NCAM1, NCAM1-AS2, NCAPD2, NCBP3, NCOA3, NCOA4, NCOA7, NCOR2, NCR3LG1, NDC1, NDUFA12, NDUFA9, NDUFAB1, NDUFAF1, NDUFAF7, NDUFB10,
NDUFS3, NDUFS7, NEAT1, NECAP2, NEGR1, NEK8, NELFCD, NETO2, NEURL2, NFE2L2, NFIA, NFIB, NFIC, NFKBIA, NFKBIB, NFKBIL1, NFRKB, NFS1, NHLRC3, NIFK-AS1, NIP7, NIPSNAP2, NIT1, NKAP, NKIRAS1,
NKTR, NKX2-2, NKX2-4, NLRC5, NMNAT1, NMT1, NOL8, NOLC1, NOP10, NOP2, NOSIP, NOTCH1, NOTO, NOXA1, NOXO1, NPAS2, NPRL2, NPTX1, NQO2, NR1D2, NR2C1, NR2C2AP, NR2F6, NREP, NRP1,
NRP2, NSA2, NSMCE4A, NSUN6, NT5C, NT5DC1, NUAK1, NUCKS1, NUDCD3, NUDT8, NUF2, NUP107, NUP133, NUP50, NUP50-DT, NUP88, NUS1, NUTF2, NUTM1, NWD1, OAT, OCIAD1, OGA, OGDH, OLFM3,
OPA1, OPA3, OR10D3, OR52A1, OR52L1, ORAI2, ORC4, OSBPL10, OSBPL3, OSBPL8, OSBPL9, OSCP1, OSGEP, OTUD6B, OXSR1, P4HB, PABPN1, PACSIN2, PADI1, PADI4, PAICS, PAIP1, PAK1, PAK4, PALS1,
PAM, PAMR1, PAOX, PAPSS2, PARGP1, PARK7, PARN, PARP3, PARP6, PARP8, PAX6, PAXBP1, PBK, PCBP1-AS1, PCBP4, PCED1B, PCGEM1, PCID2, PCM1, PCNP, PCSK9, PDAP1, PDCD6, PDE4A, PDE4B,
PDE4C, PDE4D, PDE5A, PDE6D, PDE7A, PDLIM5, PDXDC2P-NPIPB14P, PDYN-AS1, PEAK1, PEAK3, PEF1, PEMT, PERP, PEX12, PEX3, PFDN2, PFDN6, PGAP4, PGBD4, PGLS-DT, PGS1, PHB1P9, PHB2, PHF12, PHF23,
PHIP, PHKG2, PHLDB1, PHLDB2, PHTF2, PHYH, PHYKPL, PI4KA, PIAS4, PICK1, PIDD1, PIF1, PIGB, PIGBOS1, PIGC, PIGL, PIGO, PIGO-AS1, PIGR, PIGV, PIK3C2B, PIK3R4, PIM1, PIMREG, PIPOX,
PISD, PITPNC1, PITX1, PKM, PKNOX1, PKP2, PKP4, PLA2G4D, PLAGL2, PLEKHA8, PLEKHF2, PLEKHJ1, PLEKHM3, PLGRKT, PLIN3, PLK1, PLK3, PLPP2, PLS1, PLSCR4, PLXDC1, PMAIP1, PMP22, PNISR, PNKD,
PNKP, PNLIPRP1, PNMA8A, PNP, PNPLA4, PNPLA6, PNPLA7, PNPLA8, PNRC2, POC5, POFUT1, POFUT3, POGLUT1, POGLUT2, POLD1, POLDIP3, POLE3, POLK, POLQ, POLR1C, POLR1H, POLR1HASP, POLR2K, POLR2M, POLR3A,
POLR3E, POM121L2, POU2F1, POU2F3, POU3F2, PPCDC, PPEF1, PPFIA3, PPFIBP2, PPIH, PPIP5K2, PPM1L, PPP1R12A, PPP1R12B, PPP1R12C, PPP1R14B, PPP1R18, PPP1R9A, PPP2CB, PPP2R3C, PPP5D1P, PPP6R3, PPT2, PPT2-EGFL8, PPWD1,
PRC1, PRCC, PRDM11, PRDM2, PRDM9, PRELID2, PRIMA1, PRKAR1A, PRKCD, PRKDC, PRORP, PROSER1, PRPF39, PRR14, PRR5, PRR5-ARHGAP8, PRRG2, PRRT1, PRSS16, PRSS22, PRSS23, PRSS51, PRUNE2, PSCA, PSD3-AS1,
PSG8, PSMA1, PSMA3, PSMB1, PSMB5, PSMC2, PSMC5, PSMD3, PSMD9, PSME2, PSMF1, PSMG3, PSMG3-AS1, PTCD1, PTCD2, PTEN, PTK2B, PTMA, PTP4A1, PTPN21, PTPRE, PTPRM, PTRHD1, PUM3, PUS7L,
PVT1, PYCARD-AS1, QNG1, QRICH1, QTMAN, R3HDM1, R3HDM2-DT, R3HDML-AS1, RAB11FIP5, RAB14, RAB27A, RAB30, RAB30-DT, RAB37, RAB5C, RABGEF1, RABIF, RACK1, RAD21L1, RAD23B, RAD51C, RAD52, RAD54L, RAD9A, RAI2,
RANBP1, RANBP2, RAP2B, RAP2C-AS1, RAPGEF2, RAPGEF6, RASGEF1B, RASSF6, RBBP5, RBBP8, RBL1, RBL2, RBM22, RBM23, RBM42, RBM45, RBM7, RBMS3, RBMS3-AS3, RCN1, RCOR1, RECQL, RECQL5, RER1, RESF1,
REV1, REXO4, RFC1, RFTN1, RFWD3, RFX3, RFX7, RGL3, RGMB, RGMB-AS1, RGS5, RHEBL1, RHOBTB3, RHOF, RIC8B, RIT1, RLIG1, RMDN3, RN7SK, RN7SKP119, RN7SKP13, RN7SKP193, RN7SKP222, RN7SKP285, RN7SL176P,
RN7SL2, RN7SL269P, RN7SL488P, RN7SL525P, RN7SL647P, RN7SL749P, RN7SL774P, RNA5SP18, RNA5SP189, RNA5SP255, RNA5SP327, RNA5SP442, RNA5SP47, RNA5SP93, RNASE4, RNASET2, RNF11, RNF138, RNF145, RNF149, RNF181, RNF20, RNF213-AS1, RNF217, RNF31,
RNH1, RNU1-73P, RNU11, RNU12, RNU2-17P, RNU2-24P, RNU4-14P, RNU4-43P, RNU4ATAC, RNU5B-1, RNU5E-4P, RNU5F-8P, RNU6-1039P, RNU6-1194P, RNU6-1226P, RNU6-1301P, RNU6-276P, RNU6-304P, RNU6-43P, RNU6-665P, RNU6-66P, RNU6-7, RNU6-917P, RNU6-952P, RNU6-975P,
RNVU1-14, RNVU1-4, RNVU1-7, RO60, ROBO3, ROCK2, ROMO1, RPAIN, RPL10A, RPL12, RPL13, RPL13AP17, RPL13P2, RPL15, RPL18, RPL21, RPL21P57, RPL22, RPL27, RPL29, RPL31, RPL32P3, RPL34, RPL34-DT, RPL37,
RPL38, RPL39, RPL41, RPL5, RPL7A, RPL7L1, RPL7L1P8, RPL7P30, RPL9, RPLP2, RPN2, RPRD1B, RPS12, RPS14, RPS15, RPS15A, RPS17P6, RPS18, RPS20, RPS25, RPS26, RPS2P29, RPS5, RPS7, RRP15,
RRP9, RSBN1, RSL1D1, RSPO2, RSRC1, RTEL1, RTEL1-TNFRSF6B, RTN1, RUBCN, RUFY2, RUSC1, RUVBL2, S100A16, S100A2, S100B, SACM1L, SAMD11, SAMD13, SAP30BP, SAP30L, SAR1B, SART3, SASS6, SC5D, SCAF1,
SCAF8, SCAMP1, SCAND3, SCAND3-AS1, SCAP, SCAT2, SCD, SCDAL, SCEL-AS1, SCFD1, SCML1, SCN4B, SCRIB, SCYL2, SCYL3, SDAD1, SDCBPP3, SDCCAG8, SDE2, SDHD, SDR16C5, SEC11A, SEC23A, SEC24A, SEC24D,
SEC31A, SEC62, SELENOI, SEMA3C, SEMA4B, SEMA5A, SEMA5B, SERBP1, SERINC4, SERPINB8, SERTAD2, SERTAD3, SERTAD4, SESN1, SETD1B, SEZ6, SF1, SF3A2, SF3A3, SF3B5, SF3B6, SGK3, SGMS2, SGO1, SGSM1,
SH2B1, SH3RF2, SHARPIN, SHLD2, SIRAL2, SIRT2, SIRT4, SIRT6, SIX1, SKAP2, SKIC3, SKP1, SLBP, SLC11A2, SLC12A9, SLC15A4, SLC16A13, SLC16A5, SLC1A4, SLC24A1, SLC25A12, SLC25A23, SLC25A36, SLC25A45, SLC26A2,
SLC27A4, SLC30A10, SLC30A5, SLC33A1, SLC35C1, SLC35E2B, SLC35E4, SLC38A2, SLC39A11, SLC39A13, SLC39A4, SLC39A6, SLC39A9, SLC44A1, SLC45A4, SLC4A1AP, SLC4A2, SLC68A2P, SLC6A17-AS1, SLC7A2, SLC9B1, SLCO1B3, SLCO4C1, SLEAR, SLF1,
SLMAP, SLPI, SLX9, SMAD1, SMAD3-AS1, SMAD4, SMAD6, SMAD7, SMARCD1, SMARCD2, SMARCD3, SMARCE1, SMC3, SMC4, SMC5, SMG8, SMIM29-AS1, SMPD3, SMPD4, SNAI1, SNAP25-AS1, SNAP29, SNAP47, SNAPC3, SNAPC4,
SNCAIP, SNCAIP-AS3, SNHG15, SNHG25, SNHG29, SNORA50C, SNORA57, SNORC, SNORD104, SNORD114-7, SNORD118, SNORD13, SNORD24, SNORD49A, SNORD54, SNORD60, SNORD84, SNORD96A, SNRNP200, SNRNP27, SNRPB2, SNRPD3, SNRPE, SNX1, SNX11,
SNX12, SNX15, SNX5, SOCS2, SOCS2-AS1, SOD2, SORBS3, SOS1, SOX6, SP1, SP2, SP3, SPACA4, SPACA9, SPATA1, SPATA7, SPCS2, SPCS3-AS1, SPDL1, SPEF2, SPHK2, SPIN1, SPINK5, SPOP, SPPL3,
SPRED2, SPRY1, SPRY2, SPRYD4, SPTLC1P1, SQSTM1, SRC, SREBF2, SRF, SRI, SRP54, SRP9, SRRM2, SRRT, SRSF3, SRSF4, SS18, SSBP1, SSBP3, SSBP4, SSRP1, SSTR5, SSTR5-AS1, ST13, ST3GAL6,
ST7L, STAG3L3, STAM2, STAMBP, STARD4, STARD5, STAT1, STAT3, STAT6, STIP1, STK10, STK40, STMN1, STMN3, STOML2, STRBP, STRIP1, STRN3, STT3A, STT3A-AS1, STX10, STX16, STX16-NPEPL1, STX18, STX18-AS1,
STX8, STXBP5, STXBP5-AS1, STYK1, SUCLG1, SUPT16H, SUPT4H1, SUPT7L, SUV39H2, SYDE2, SYMPK, SYNCRIP, SYS1, SYT11, SYT7, SZRD1, SZT2, TAB2, TACO1, TAF10, TAF3, TAF6, TAF6L, TAF7, TAFA2,
TAGAP-AS1, TANC1, TANC2, TANK, TARS1, TARS2, TASOR, TBC1D10B, TBC1D19, TBC1D22A, TBC1D31, TBC1D9, TBKBP1, TBL1X, TBP, TBX18, TBX20, TCAM1P, TCEA2, TCERG1, TCF12, TCF3, TCF4, TCF7L2, TCTN1,
TCTN3, TDP2, TDRD3, TDRD6, TEAD4, TEDC1, TEFM, TENT4A, TEPSIN, TEX10, TEX14, TFAP2A, TFB1M, TFEB, TGIF1, TH2LCRR, THADA, THAP1, THAP10, THAP11, THAP4, THAP9, THAP9-AS1, THSD4, THTPA,
TIGD1, TIGD4, TIMM23, TIMM29, TIMM8B, TIMM9, TIMMDC1, TIPIN, TJAP1, TJP3, TLCD1, TLCD3B, TLDC2, TLE2, TLE4, TLE6, TLN1, TLNRD1, TM7SF3, TM9SF4, TMA7, TMBIM1, TMC1, TMCO6, TMED10,
TMED7, TMED7-TICAM2, TMEM101, TMEM102, TMEM115, TMEM134, TMEM138, TMEM14A, TMEM167B, TMEM18, TMEM184A, TMEM186, TMEM187, TMEM209, TMEM222, TMEM242, TMEM260, TMEM37, TMEM41A, TMEM45A, TMEM60, TMEM63B, TMEM63C, TMEM68, TMEM79,
TMEM86A, TMEM87B, TMEM91, TMEM94, TMEM97, TMPO-AS1, TMPOP2, TMUB2, TMX2, TMX2-CTNND1, TNC, TNFRSF19, TNPO2, TNRC6B, TNS2, TOB2, TOGARAM1, TOR1AIP1, TP53I13, TPD52, TPGS1, TPK1, TPM1, TPMT, TPRA1,
TPRN, TPRXL, TPT1, TRAF4, TRAF7, TRAK1, TRAPPC3, TRAPPC4, TRD-AS1, TRDMT1, TREML4, TRERF1, TRGJP1, TRIB1, TRIM15, TRIM28, TRIM31, TRIM36, TRIM41, TRIM47, TRIM7, TRIP6, TRMT13, TRMT2A, TRMT44,
TRPM3, TRUB2, TSFM, TSLIG3B, TSN, TSPAN1, TSPAN8, TTBK1, TTC23, TTC4, TTI1, TTI2, TTL, TUBA1A, TUBA1C, TUBB, TUBGCP3, TULP3, TUT1, TVP23B, TWNK, TXN, TXNDC12, TXNDC9, TXNL1,
TXNL4A, TXNL4B, TYMS, TYW3, U2SURP, U2SURP-AS1, U47924.2, UBB, UBC, UBE2B, UBE2E1, UBE2E2, UBE2E2-DT, UBE2E3, UBE2F, UBE2F-SCLY, UBE2V1P10, UBE2V2, UBE3B, UBE3C, UBFD1, UBL7, UBL7-DT, UBP1, UBQLN1,
UBQLN1-AS1, UCHL5, UCKL1, UCP2, UFSP1, UFSP2, UIMC1, UNC13D, UNK, UQCR10, UQCRC2, UQCRQ, URB1, URI1, UROS, USF3, USP1, USP15, USP2, USP22, USP27X-DT, USP30, USP42, USP48, USP54,
USPL1, UTP15, UTP18, VAC14, VAMP2, VAMP7, VANGL1, VARS2, VAV3, VCPKMT, VIM, VIM-AS1, VKORC1, VKORC1L1, VLDLR-AS1, VPS13B, VPS13B-DT, VPS13C, VPS13D, VPS4B, VPS51, VPS52, VPS54, VPS8, VRK3,
VRTN, VTI1A, VTI1B, VTRNA1-1, VTRNA1-2, WARS1, WASF1, WASL, WASL-DT, WBP2, WDR11, WDR11-DT, WDR24, WDR25, WDR36, WDR43, WDR46, WDR55, WDR5B, WDR5B-DT, WDR62, WDR64, WDR7, WDR75, WDR76,
WDR83, WDR83OS, WDR89, WDR90, WEE2-AS1, WIZ, WNK4, WNT11, WNT5A, WTAP, WWC2, WWC2-AS2, WWTR1, XPNPEP3, XRN1, XRRA1, XTBD1, YAE1, YBX3, YDJC, YIPF2, YIPF3, YJU2, YWHAG, YWHAQ,
YY1, Y_RNA, Z93241.1, ZBED6, ZBTB10, ZBTB20, ZBTB26, ZBTB40, ZBTB45, ZBTB7C, ZBTB9, ZC2HC1C, ZC3H11A, ZC3H11D, ZC3H12C, ZCCHC14, ZCCHC4, ZCCHC8, ZDHHC23, ZDHHC5, ZDHHC6, ZEB1, ZEB1-AS1, ZEB2, ZEB2-AS1,
ZFAND1, ZFAT, ZFHX2, ZFP36L1, ZFP82, ZFP90, ZFPL1, ZFR, ZFYVE1, ZFYVE19, ZGRF1, ZHX1, ZHX1-C8orf76, ZKSCAN1, ZKSCAN3, ZKSCAN8, ZMAT5, ZMIZ1, ZMYND11, ZMYND8, ZNF121, ZNF143, ZNF143-AS1, ZNF146, ZNF174,
ZNF184, ZNF19, ZNF212, ZNF213-AS1, ZNF217, ZNF223, ZNF225, ZNF225-AS1, ZNF227, ZNF25, ZNF25-DT, ZNF252P, ZNF260, ZNF280D, ZNF321P, ZNF335, ZNF341, ZNF341-AS1, ZNF354A, ZNF354C, ZNF385A, ZNF391, ZNF407, ZNF407-AS1, ZNF408,
ZNF410, ZNF416, ZNF417, ZNF461, ZNF490, ZNF503, ZNF503-AS2, ZNF506, ZNF518A, ZNF524, ZNF543, ZNF559, ZNF559-ZNF177, ZNF580, ZNF581, ZNF586, ZNF608, ZNF609, ZNF616, ZNF622, ZNF646, ZNF668, ZNF675, ZNF678, ZNF692,
ZNF692-DT, ZNF703, ZNF718, ZNF740, ZNF76, ZNF780B, ZNF791, ZNF793, ZNF793-AS1, ZNF830, ZNF85, ZNF860, ZNF879, ZNHIT2, ZNHIT6, ZRANB1, ZRANB2, ZRANB2-DT, ZRANB3, ZSCAN12, ZSCAN18, ZSCAN2, ZSCAN21, ZSCAN32, ZUP1
